Transcription factor: PPARG (peroxisome proliferator activated receptor gamma)
Species: Homo sapiens
Database: ChEA3 tissue library, all tissues
Content: genes co-expressed with the factor in samples of this tissue

Co-expressed genes (300):
CTD-2062F14.2, FEM1A, IBA57, TTL, CFAP251, RP5-928E24.4, RP11-329N22.2, SRGAP1, RP11-484L7.1, NUBPL, ATF6, ARHGEF10, COG8, ZNF493, GCM1, RP11-24B13.2, SALL4, RNF122, VDAC1P8, MFN1, RETSAT, RP11-154D6.2, ARK2C, RP11-354K4.1, CSF2RA,
TXN2, RP11-628J14.1, SYT12, NOVA2, ERO1A, NTNG1, ABHD17AP1, GANC, BOP1, MTHFD1L, ACY3, RPS6P21, PLAG1, PLGRKT, MTO1, SLC60A2P1, AC008686.1, LPAR3, HMGN1P14, ATP6V1E2, BCL7B, HTATSF1P1, NABP1, FZD5, SMIM2,
ASIC4, FOXD2, RP11-358L22.2, ZNF578, RTCB, TUBGCP3, PREB, NOG, SPATA7, ZNF707, FIS1, CICP27, DNAJB5P1, CIDEC, AC004386.4, NCAPH2, FKBP9P1, MAGEA12, KRTAP5-4, RP11-334E6.2, KRT18P26, BPNT1, RP11-324H7.1, EEF1A1P31, LYPD4,
RPS3AP46, SYTL4, MAS1, SLU7, ADIPOQ, FLCN, GPD1, FOXA3, GNGT2, PDZD7, SULT1A1, MEMO1, GPT, GPR35, FANCD2, LPL, AC091493.1, PLIN1, AC090505.5, KRT18P3, SLC41A3, GABRA5, GPN2, LIPE, FICD,
SLITRK2, GPAM, COA8, C14orf180, AOC3, OSBPL6, SLC4A1, KRT18P68, CRB1, GSTO2, KRT18P10, ZNF688, TRARG1, LEP, RGS16, OTULINL, DGAT2, FABP4, HNRNPA1P40, SNAI2, AQP7, ARL4AP1, RGR, GDF2, LPIN3,
OIP5, THRSP, RP11-179A10.2, CTD-3222D19.2, PCOLCE2, RP11-109P14.8, AGPAT2, RP11-93O17.2, AZIN2, CXADRP1, G0S2, RP11-379K17.5, ADIRF, KRT8P45, RAB12, MYO15A, RP11-39E3.4, CIDEA, PIGM, SLC35E1, VRK3, FP325317.1, KRT18P38, EMX2, FNDC11,
HRCT1, GALNT14, IL1RAPL1, MARCKSL1P2, DEFB132, AHCYP2, CPEB1, TTC17, KRT18P14, SEMA3G, CTD-2521M24.4, RP11-927P21.9, MAGEA1, HMGN2P6, KRT18P23, PKMP2, SPSB1, ADAM17, FEN1P1, IL17RB, PLIN4, BACH2, FAM184A, KRT18P35, MYADML,
KLHL34, DLX4, RP11-292B8.2, PNPLA2, UBTFL8, PPP1R26P4, MOGAT3, RHOXF2B, CMAHP, HNRNPA1P19, ACACB, RP1-179P9.3, CHRDL1, CDKL1, MIX23, SCYL3, KRT18P11, FZD4, GBP1P1, KRT18P1, ZNF768, HS3ST1, RPS14P4, SCRG1, LIPH,
AIFM2, ZSCAN20, VSIG10, LY6K, RP11-195F19.29, ICA1, PSMD8P1, TOMM34, MSI1, ECM2, CEBPA, P4HB, RP11-73E6.2, ZSCAN5A, HOXA5, C10orf67, SLC25A45, RP11-761B3.1, HMGB3P17, GPIHBP1, ALG14, NOCT, VPS53, ATG13, UCN2,
CNR2, SLC29A2, ABHD17AP3, RP11-114H24.4, HOXC6, SAA1, ZNF35, TINAGL1, FAM181A, JADE2, MTND4P13, RP11-963H1.1, SCARB2, FAM124A, SELENBP1, RP11-503N18.5, CCT5P1, CD300LG, KCNS3, NRBF2P4, LGALS12, USF1, TMED3, SLC7A10, RP11-350G24.2,
CCDC22, RRN3P3, IPO7P2, KRT17P1, MRAP, BOK, PCNX2, FGF8, SLC25A48, C11orf71, ADH1B, GPLD1, PLET1, ALDH2, NFIC, ZBTB45P1, RHD, ME1, DHX33, PRR35, LRRC74B, LRRC37A, PC, CEP72, AFG1L,
RP11-9L18.2, HNRNPA1P18, ETV3, PLCD3, SCIN, KRT18, KCNJ18, ARSB, HINT1P1, LIN52, MGLL, PTPN14, RRAS, GALM, HNF4A, CHST6, OR51Q1, GYG2, BTNL9, HSPD1P8, HNRNPABP1, YIPF4, SCLY, KCNIP3, KRCC1
